CATSPER2 (Homo sapiens): relations recorded in MSigDB transcription factor motif sets

CATSPER2 has its expression controlled by ESRRA; GABPA; GABPB2; MAX; MYC; REPIN1; SF1; SP1; TCF12.